ZZZ3 (zinc finger ZZ-type containing 3)
Homo sapiens, ChIP-Atlas target genes

Method: ChIP-seq peaks within 1 kb of the transcription start site, averaged over public experiments; at most 1,000 genes are listed

Genes ranked by mean peak score (1000):
SNRPB, CSNK1D, DDX39B, RNPS1, UBE2I, RPL5, RPS7, RPL6, RPL29, RPL35, ARPC5L, PAXBP1, RPL27, TMEM18, EIF4G3, RPS15, RPL7A, MED22, RPS3, RPL11, RPS3A, GBA1, RPL37, RPL36, ZNF655,
NPAS4, RPL32, VPS52, RPS18, COMMD1, CCT4, CCT7, RPL38, RPL7, PUM1, PRADC1, RPS10-NUDT3, RPS10, RDH10, RPL13, MRPL44, NUP214, RPL37A, RPL9, LIAS, RPS15A, IQSEC3, RPS14, RPL35A, DRC9,
MTRNR2L2, NUP155, STX16, XKR7, TOP3B, CDC27, FAIM, RPL31, BRWD3, RPL17-C18orf32, RPL17, STX6, ANXA2, SNX16, MRPL21, IGHMBP2, DMAP1, RPL15, NKIRAS1, RPS2, RBL1, NME1-NME2, NME1, RPS20, RWDD1,
SSBP1, POLR2J3, MTRNR2L8, NDUFS3, KBTBD4, SMG8, MRPL40, HIRA, RPS6, DCAF10, RPL12, LRSAM1, INTS12, GSTCD, CDK5RAP1, RPL41, SRSF10, USP39, C2orf68, MED23, IPO4, SF3B3, COG4, MDGA1, ITGB3BP,
EFCAB7, ITSN1, CRYZL1, SPHK2, RPL18, SRRT, RPL23, CCDC97, FRA10AC1, ARHGEF1, AP3S2, DUS1L, AAR2, POLR3B, ATXN7L3B, DGCR8, RAPGEF2, E2F3, NUF2, FAM133B, YWHAE, SF3A3, EEF2, RPL10A, RPS24,
EEF1A1, UCHL5, RO60, SNRPE, RPL24, BMS1, RPL3, GORASP2, SH2B1, RFX3, C19orf48P, RBBP5, USP30, HTR5A, TRMT2A, RANBP1, RPSA, GTF3C4, DDX31, GINS3, REXO4, ZNF408, ARHGAP1, RPL34, SPATC1L,
SUPT7L, SLC4A1AP, ZMPSTE24, RPS8, ARIH1, NDUFS7, C10orf143, DPY19L4, FZD1, CWC25, LTV1, WDR24, NMNAT1, LZIC, RPS4X, PSMD7, RTEL1, SMIM26, DNAJB12, TEFM, INTS5, HEXA, TTC4, ZNF165, CCAR2,
SNRPB2, GTF2H2C, API5, CCDC59, ZNF23, LZTR1, EIF1AD, BANF1, ZNF770, SEC31A, UBE3B, ATAD2, MRPS31, CPLX2, PCBP2, GTF2H2C_2, CDC7, RFC2, GTF2H2, GLO1, ZBTB45, ZNF460, SNRPC, GOSR2, RACK1,
ATAD3A, ZBED8, STX18, RPL39, TRUB2, COQ4, TRIP4, ZSCAN12, TMEM242, NOL11, TACO1, RFC1, MRPL16, PPP4R3B, LONP2, ABCC11, LOC112694756, CELSR3, ZMYM3, SEC22B, RPL8, KCTD5, FAM228B, EIF2D, DDX18,
EIF3D, MED15, NACA, MRPS33, SOX5, RRN3, EEF1G, DCP1A, DDX1, FANCD2, SMG7, RPL26, ZSCAN25, THAP7, ITFG2, ATP5MC3, SUGCT, MPLKIP, MBTPS2, COX16, USPL1, TAF13, HMGB1, GALK2, COPS2,
PRRC2A, CDCA7, RAB37, THAP9, SF3B6, EFTUD2, DNAAF19, RPS16, PRPSAP1, TATDN3, NSL1, MCM3, CPPED1, VPS29, RAD9B, TAF1C, NUCB2, TUT1, RANBP3, TFPT, PRPF31, ACAD9, UTP3, VMAC, NFKBIL1,
NDUFA11, ATP6V1G2, TMEM222, RBM45, TSLIG3B, CHD1, GINS1, TTC32, MECOM, TMEM230, SRSF1, AARS2, SMN2, SMN1, MDC1, KDM1A, CDC6, MTBP, MRPL13, PIH1D2, NKAPD1, MTIF2, TIPIN, RSPH3, METTL18,
FIRRM, WAC, ARL14EP, EIF3G, ATXN2L, MTERF1, NDUFAF5, ESF1, SOX6, C11orf58, PSMD12, POLE3, C9orf43, RIMOC1, TIMM23, XRCC5, HUS1, PRKDC, MCM4, ZSCAN30, NEURL2, CTSA, SPNS1, C2orf42, LDAH,
SAYSD1, RARS1, ATXN7L2, LTN1, PEX3, ADAT2, ZNF322, GOLGA3, RAD54L2, ZNF425, ZNF398, STMP1, BAGE4, BAGE3, BAGE, CSTF2T, MTF2, ANKRD36C, VTA1, NMBR, MARCHF7, BRF2, ATP6V1G1, C17orf75, RTF2,
AGBL3, HNRNPA0, POLR3F, DZANK1, GTF3C3, MMUT, CENPQ, RMND1, CCT8, DCPH1, VMA12, POLDIP2, WASHC5, NSMCE2, WARS2, SEC24C, PSMF1, CRYBB2, CMSS1, COPS7B, WFDC3, DNTTIP1, MRPL27, EME1, ZNF721,
ZKSCAN2, PIGG, SCNM1, LYSMD1, GEMIN7, LRRC59, TUFM, ZNF335, ZNF621, ZNF543, ALG10B, NOL7, NDUFB3, MRPS18C, HELQ, HYCC2, RPS26, C19orf53, CDK12, SPDYE14, SPDYE10, CHEK1, SNAP47, JMJD4, GMNN,
EIF3F, TSN, PSMD14, TOMM5, COMMD2, MRPL48, WASHC2C, RIF1, TSPAN10, SNRPD1, NPLOC4, GIPR, CCDC57, VARS2, CUL5, RBM28, BOD1L1, ANKRD36, ABCC10, GTPBP3, SLC33A1, MOB4, SNRNP70, ALKBH3, SNRPG,
NRDE2, SLC24A1, INTS14, MITD1, BRPF1, STYXL1, KLHL20, PSMA1, MRPL12, LAMTOR5, FBXO5, FAM227B, DTWD1, TRMT61B, PLEKHM3, SRSF11, ERCC4, WDR83OS, WDR83, LAMP1, SLITRK3, NDUFAF1, TOR1AIP1, TBL3, GLRA1,
FIGNL1, CASC3, ZBED8L, RAB5IF, NDUFB7, BCL9, TRMT6, MCM8, ERCC1, TK1, SAR1B, RPS19, ZKSCAN8, EIF4A3, POLR1H, CHD8, MBTPS1, SMC1A, RIBC1, DUS2, DDX28, OPA1, ACIN1, RANBP2, TNPO3,
FARSB, ZNF561, PRRG2, NOSIP, C14orf119, TAMM41, MCM7, AP4M1, ADPRS, ZNF718, UQCRC2, WDR36, ATP5MC2, HNRNPUL1, CREBZF, TSFM, POP7, ZCCHC4, NIP7, NAT10, COG8, UNC50, COA5, PAFAH2, MTOR,
TIGD1, EIF4E2, EOLA2, PRAME, CYCS, SRFBP1, RPL27A, CALM2, DHDDS, ZNG1E, ZNG1C, WTAP, SOD2, FOXJ3, C6orf89, ZNF462, TIMM10, ALG10, MAN2C1, TMEM248, FAM120B, AQR, VPS25, MED18, PSMD3,
ZNF579, ZMYM1, COPS8, TMEM258, FEN1, ZNF846, DTD2, DRG2, ATG4C, BARHL1, VPS13B, SLX9, INTS7, DTL, TSSC4, NOXA1, EDC3, ZBTB37, PRPF18, TIMM9, PAK1IP1, MAP3K8, LRRC40, KIAA0586, GTF2H4,
C6orf52, WDR45B, TMEM208, FBXL9P, CHCHD3, CYP51A1, ELMOD1, COMMD4, MRPS23, DDX41, CACTIN, KDM3A, STAM2, ORC4, METTL9, MBD5, CHGB, NECAP2, SMU1, RFC4, BRIX1, COPS4, CACYBP, AFF4, SUPV3L1,
TMEM41A, RABGGTA, XTBD1, C18orf21, ADPRHL1, ABCC6, ZNF48, TOMM6, DHX8, NOP58, SPATA13, RUSF1, SLC39A3, PPIG, ATG101, SYS1, UBOX5, MRPL3, FASTKD5, SDHAF2, CPSF7, ZNF391, PPIL2, GORAB, SDHAF3,
HARS2, HARS1, POLR2C, FAM149B1, ECD, NREP, MLEC, EIPR1, RRM1, PRPF6, RPL36A-HNRNPH2, RPL36A, BTK, KDELR1, MTHFSD, MRPL10, LRRC46, SMAD5, ZNF461, ZDHHC6, VTI1A, AJUBA, RTL10, GNB1L, RPL23A,
H2AZ2, SEC13, ENDOV, NSFL1C, SFSWAP, TKFC, DDB1, CEP295, ABT1, ARHGEF7, TRAPPC12, KLHL18, KIF9, CPVL, CHN2, ZNF180, TPR, ODR4, GTF2H3, EIF2B1, CLPTM1, UQCC4, TMEM101, MRPS34, H4C12,
EME2, RRP15, TRMO, CDK4, CENPS-CORT, CENPS, TOMM22, RPL22, PTPN4, NSA2, GGPS1, GFM2, ARID4B, SUPT5H, PSMD6, CTDSPL2, ZFP91, VIRMA, MLH1, GOT2, EPM2AIP1, WDR5B, FBXW2, MAPK8IP2, ZNF576,
IRGQ, YTHDF2, SRRM3, SLC7A6OS, PRMT7, CCNL1, UBE2Z, INTS2, ERCC6L2, RBM18, MRRF, HBS1L, TBP, PSMB1, RBM48, PEX1, NOL8, CENPP, STOML2, SETD1A, FITM2, PSMD5, MUL1, CFAP20, CIAO2B,
CES2, ATAD5, SEM1, RPL26L1, RBSN, AIFM2, WDR70, TRAF6, RAG1, CCNI, NDUFC2-KCTD14, NDUFC2, CDIPT, ACOT9, SNX5, MGME1, CHMP7, AP1G2, SAAL1, COXFA4, RAD51AP1, FERRY3, ZNF219, ZNF212, SLC9B1,
PIK3R2, PALB2, MVK, MCOLN1, DCTN5, BLOC1S6, ZGPAT, MST1, CCNT1, ARFRP1, L1CAM, DDX19A, CSTPP1, HAT1, ZNF567, NUP107, TMEM138, MED20, CYB561A3, CCNC, BYSL, TSC1, PSMC3, LATS1, GFI1B,
PRPF19, LOC101928764, KLHL9, ZGRF1, LARP7, RPS12, ATR, PFDN5, NOP16, HIGD2A, EPHA10, EIF2B3, RPS21, MFF, NR1H2, KHDC4, KAT5, DPP3, DPH7, NKIRAS2, SENP1, PFKM, KDM8, GP1BB, SCFD1,
BAG6, HPS5, GTF2H1, TARDBP, RFXANK, NBPF1, MRPL19, BORCS8, SLC30A6, MRPL39, METTL2B, HEATR1, AGGF1, VARS1, NONO, NOC3L, ZNF791, ZNF490, SRRM2, THAP5, DNAJB9, CCZ1B, MRPS16, DDX11, ZNF501,
RIOK1, CAGE1, TP53I3, PHF21A, PET117, MRTO4, KAT14, GTF3C5, EMC1, METTL1, EEF1AKMT3, CDKAL1, TRDMT1, THUMPD3, POLR1F, NUP54, NUP85, NR1H3, KLHL12, ZNG1F, ACP2, SMG5, ARK2N, KRR1, MIS12,
DERL2, AURKAIP1, ZRANB2, DENR, MEIS2, LUC7L2, CMTR2, SLC25A46, SCAND1, ZNF26, WDR11, TOX4, TIGD6, RAB2B, HMGXB3, DBF4B, SMIM12, ZKSCAN4, PNO1, BCL2L2-PABPN1, BCL2L2, WDR45, IDH3B, PHB2, DNAJC7,
CSTF1, AURKA, COG7, JRK, CAPNS1, RFC3, YTHDC1, GARS1, FEM1B, RPL21, MRPS14, MAPKAPK5, SSRP1, SEC14L1, RTTN, RBM8A, PMVK, ELAVL2, PUS10, PEX13, DYNC2I2, WDR62, THAP8, PPP5D1P, FASTKD1,
COX7A2, CALM3, ZSCAN22, ZC3H15, TBC1D19, TAF7, KDM5C, EIF4A2, CLASRP, THOC3, NVL, LSM2, ERLEC1, CRKL, ASB3, C1QTNF6, POLD3, KATNA1, COA6, CRBN, TRIAP1, PPP1R37, NSD2, ASB6, PDRG1,
CSDE1, BBS5, CDIP1, THOC1, TOE1, PDE12, MUTYH, DPP8, BNIP1, AIP, NUDCD3, MEGF8, EAPP, RMND5A, NOL10, DARS1, SSNA1, RINT1, PUM3, MFAP3, FAM114A2, CBLL1, ANAPC2, STAU1, P2RX6,
DDX27, PPIP5K2, POLR2J, GIN1, FANCL, EDC4, RLF, MDM4, DELE1, SRCAP, LOC730183, DNAJC24, DCDC1, BRD7, TVP23B, MGST3, ZC3H10, G6PC3, ATF2, NUCKS1, HSP90AB1, ZNG1B, MRPS7, GGA3, BORCS7,
GFM1, DFFA, CCDC174, SURF6, S100A13, PRPF39, CHTOP, VPS33A, PNPLA8, TUBGCP5, TRMU, EXOSC3, DPY30, SLC25A53, PSME3, MTMR9, TARBP2, RRP8, RAB18, ILK, GMCL1, BLOC1S1, NOP14, NCSTN, GRK4,
COPA, BASP1, TPRKB, RUVBL1, PARG, NUDT15, SMARCE1, SLC25A21, RAD50, NFX1, NCAPG, ZNF292, ZNF256, SNRPD2, QPCTL, AGK, YEATS4, HNRNPA1L2, GABRA3, EMC4, PIK3R3, HIKESHI, PCNA, NRL, TM9SF1
